Organism: Homo sapiens
Source: miEAA, GO Annotations indirect mature

microRNAs (96):
hsa-let-7a-5p, hsa-let-7b-5p, hsa-let-7c-5p, hsa-let-7d-5p, hsa-let-7e-5p, hsa-let-7f-5p, hsa-let-7g-5p, hsa-let-7i-5p, hsa-miR-1182, hsa-miR-1224-5p, hsa-miR-124-3p, hsa-miR-129-5p, hsa-miR-1304-5p, hsa-miR-137-3p, hsa-miR-148a-5p, hsa-miR-16-5p, hsa-miR-1827, hsa-miR-1910-3p, hsa-miR-193a-5p, hsa-miR-196b-5p, hsa-miR-19a-5p, hsa-miR-19b-1-5p, hsa-miR-19b-2-5p, hsa-miR-202-3p, hsa-miR-203b-3p,
hsa-miR-2117, hsa-miR-2467-3p, hsa-miR-31-3p, hsa-miR-3150b-3p, hsa-miR-3187-3p, hsa-miR-320a-3p, hsa-miR-34a-5p, hsa-miR-3612, hsa-miR-3658, hsa-miR-3663-5p, hsa-miR-371b-5p, hsa-miR-372-5p, hsa-miR-373-5p, hsa-miR-377-5p, hsa-miR-378a-5p, hsa-miR-3915, hsa-miR-4257, hsa-miR-431-5p, hsa-miR-4423-5p, hsa-miR-4435, hsa-miR-4446-3p, hsa-miR-4458, hsa-miR-4476, hsa-miR-4500, hsa-miR-4524a-3p,
hsa-miR-4524b-3p, hsa-miR-455-3p, hsa-miR-4656, hsa-miR-4689, hsa-miR-4695-5p, hsa-miR-4699-5p, hsa-miR-4721, hsa-miR-4726-3p, hsa-miR-4755-3p, hsa-miR-4768-5p, hsa-miR-4781-3p, hsa-miR-4784, hsa-miR-513c-5p, hsa-miR-514b-5p, hsa-miR-548s, hsa-miR-5691, hsa-miR-588, hsa-miR-6086, hsa-miR-6131, hsa-miR-616-5p, hsa-miR-6499-3p, hsa-miR-650, hsa-miR-6501-5p, hsa-miR-6511a-5p, hsa-miR-6516-5p,
hsa-miR-665, hsa-miR-6759-3p, hsa-miR-6782-3p, hsa-miR-6805-3p, hsa-miR-6833-3p, hsa-miR-6840-3p, hsa-miR-6843-3p, hsa-miR-6848-3p, hsa-miR-6858-5p, hsa-miR-6873-3p, hsa-miR-6876-5p, hsa-miR-6885-3p, hsa-miR-7160-5p, hsa-miR-7162-3p, hsa-miR-744-3p, hsa-miR-7856-5p, hsa-miR-8055, hsa-miR-8065, hsa-miR-877-3p, hsa-miR-92a-3p, hsa-miR-98-5p

microRNA set: mitochondrial ribonuclease P complex (GO:0030678)
